# osteogenesis imperfecta

Organism: Homo sapiens
Source: GenCC gene-disease validity submissions

Genes (6):
- CCDC134 (coiled-coil domain containing 134): limited (autosomal recessive, Ambry Genetics)
- COL1A1 (collagen type I alpha 1 chain): definitive (autosomal dominant, ClinGen) PMID:2450280 PMID:3016737
- COL1A2 (collagen type I alpha 2 chain): definitive (autosomal dominant, G2P) PMID:2897363
- FKBP10 (FKBP prolyl isomerase 10): strong (autosomal recessive, PanelApp Australia) PMID:20362275 PMID:20696291
- KIF5B (kinesin family member 5B): strong (autosomal dominant, PanelApp Australia) PMID:35342932 PMID:36018820
- SUCO (SUN domain containing ossification factor): moderate (autosomal recessive, PanelApp Australia) PMID:20440000 PMID:29620724

Identifier: MONDO:0019019
